microRNA set: C8orf44
Species: Homo sapiens
Database: miEAA, miRTarBase mature

microRNAs (1):
hsa-miR-16-5p
